Transcription factor: LEUTX (leucine twenty homeobox)
Species: Homo sapiens
Database: ChEA3 tissue library, adipose
Content: genes co-expressed with the factor in samples of this tissue

Co-expressed genes (300):
AC098592.7, AC005237.2, TRBV17, KRTAP6-3, WBP1LP3, CH507-254M2.6, AC134915.1, GM2AP1, OR8J2, RP11-656A10.1, IGLVIV-53, AC007274.2, AC007274.5, RP11-989E6.1, RP4-657M3.2, RP11-359P18.6, CTD-2616J11.15, NTF6G, AP006288.1, RP11-1267H10.1, RP11-388E23.3, AGPAT5P1, OR10AK1P, RP11-160K17.1, RP3-433G13.1,
AC068135.1, AC007967.2, OR5AC1, RP1-269O5.3, SNRPEP8, RP11-31H15.2, RP11-480G7.3, MEF2AP1, MAGEA9, RP11-759A9.2, RP11-280K24.6, CDRT15P5, RP11-379I19.2, FTLP13, CCNB1IP1P2, RP11-561G1.3, RP1-209B9.2, KRTAP22-1, RP11-586K12.5, RP11-362M19.1, RPS17P17, RP11-529A4.15, RP11-19H6.1, LL22NC03-23C6.12, RP5-1128N12.2,
RP11-313I2.8, OR5H4P, OFD1P3Y, IGKV2-14, RARRES2P7, RPL7AP13, RP11-552J9.14, CDY3P, RP11-440L16.1, RP11-627D16.2, RP11-167P23.4, TRAV32, XTBD1P1, RBMY2CP, RBMY2DP, CYP4F44P, RP11-272M24.2, RP11-578F21.13, DLGAP5P1, RP11-285A15.1, RP11-494I9.1, SMC4P1, OR10G9, MTND3P24, MTND4P3,
BORCS8P1, IGHVII-51-2, AE000660.21, RP5-905H7.6, OR4A43P, ATP5MC1P1, IGLVIV-59, TTC39CP1, RP11-775E10.1, OR11Q1P, AARS1P1, ABC8-43014700C16.1, AC005042.1, AC006335.10, AC006499.9, AC007322.3, AC007322.5, AC007742.3, AC008622.1, AC009121.1, LINC03052, AC010086.5, AC010141.8, AC010154.2, AC010518.3,
AC011380.1, AC012363.1, AC016734.1, AC017019.1, AC018902.1, AC022210.1, AC026449.1, AC055866.1, AC063956.1, AC063956.2, AC069157.1, AC069499.1, AC073130.2, AC087651.1, AC091304.1, AC097463.2, AC098784.1, AC104581.1, AC105009.1, AC126407.1, AC127391.3, AF196972.10, AL049872.1, AL133475.1, AL135842.1,
AL138751.1, AL158839.1, AL162426.1, AL356135.1, AP000350.7, AP001506.1, AP001888.1, BTG4P1, CDY12P, CDY13P, CDY15P, CDY19P, CDY8P, CH17-184J24.2, CH17-184J24.3, CH17-184J24.4, CH17-184J24.5, CH17-220P3.1, CH17-220P3.2, CH17-220P3.3, CH17-223I5.1, CH17-223I5.7, CLUHP2, COX6CP8, CR759815.1,
CR847794.1, CT476828.1, CT476828.10, CT476828.12, CT476828.13, CT476828.14, CT476828.15, CT476828.16, CT476828.17, CT476828.18, CT476828.19, CT476828.2, CT476828.23, CT476828.24, CT476828.25, CT476828.3, CT476828.4, CT476828.6, CT476828.7, CT476828.8, CT476828.9, CT47A10, CT47A2, CT47A3, CT47A4,
CT47A5, CT47A6, CT47A8, CT47A9, CTA-125H2.3, CTD-2031P19.4, CTD-2057D4.2, CTD-2194M22.1, CTD-2230M5.1, CTD-2526A2.6, CTD-3216D2.4, CU104787.1, DASS-23B5.2, DAZ3, DEFB105B, DEFB106B, DEFB113, DEFB117, DNAJC19P3, DNM1P30, DUX4L10, DUX4L11, DUX4L12, DUX4L14, DUX4L15,
DUX4L21, DBET, FABP5P13, FCF1P9, GNG5P1, GS1-309P15.3, GU182338.2, GU182343.7, GU182353.5, GU182354.3, GU182354.5, GU182355.5, GU182358.3, GU182360.3, HLA-N, HSFY6P, HSFY7P, HSFY8P, IGHD1-1, IGHD1-14, IGHD1-20, IGHD1-26, IGHD1-7, IGHD1OR15-1A, IGHD1OR15-1B,
IGHD2-21, IGHD2OR15-2A, IGHD2OR15-2B, IGHD3-16, IGHD3-22, IGHD4-11, IGHD4-17, IGHD4-23, IGHD4-4, IGHD4OR15-4A, IGHD4OR15-4B, IGHD5-12, IGHD5-18, IGHD5-24, IGHD5-5, IGHD5OR15-5A, IGHD5OR15-5B, IGHD6-13, IGHD6-19, IGHD6-25, IGHD6-6, IGHD7-27, IGHV1OR16-2, IGHVII-1-1, IGHVII-15-1,
IGHVII-26-2, IGHVII-46-1, IGHVII-49-1, IGHVII-53-1, IGHVII-62-1, IGHVII-65-1, IGHVII-67-1, IGHVIII-22-2, IGHVIII-25-1, IGHVIII-26-1, IGHVIII-47-1, IGHVIII-5-1, IGHVIII-5-2, IGHVIII-67-2, IGHVIII-82, IGHVIV-44-1, IGKV1-22, IGKV1-35, IGKV2-19, IGKV2-38, IGKV2D-19, IGKV2D-36, IGKV3-34, IGLV3-30, IGLV3-31,
IGLVI-42, IGLVIV-66-1, IGLVVI-22-1, KB-1582A10.2, KRT18P53, KRTAP19-10P, KRTAP19-11P, KRTAP19-9P, KRTAP20-4, KRTAP9-10P, KRTAP9-11P, KSR1P1, LL22NC03-23C6.15, LL22NC03-84E4.8, MED13P1, MICG, MOB1AP2, MRPS18BP1, MTCO1P56, MTCO2P32, MTCO3P46, MTND1P1, MTND2P3, MTND3P3, MTND6P1
